Organism: Rattus norvegicus
Source: Rat Genome Database disease ontology annotations
Evidence codes: ISO sequence orthology

Genes annotated directly (2):
- B3galt6 (Beta-1,3-galactosyltransferase 6): ISO from CTD
- B4galt7 (beta-1,4-galactosyltransferase 7): ISO from CTD; ISO from OMIM; ISO from ClinVar PMID:10506123

Disease: Ehlers-Danlos syndrome spondylodysplastic type 1
An Ehlers-Danlos syndrome that is characterized by short stature, developmental anomalies of the forearm bones and elbow, and bowing of extremities, in addition to the classic stigmata of Ehlers-Danlos syndrome, including joint laxity, skin hyperextensibility, and poor wound healing and that has material basis in homozygous or compound heterozygous mutation in the B4GALT7 gene on chromosome 5q35.
Identifier: DOID:0080738
Synonyms: B4GALT7-related condition; defective biosynthesis of PDS; defective biosynthesis of proteodermatan sulfate; dermatan sulfate proteoglycan; EDSP1; EDSSLA
Parent terms: is a autosomal recessive disease; is a Ehlers-Danlos syndrome
